Organism: Homo sapiens
Source: Harmonizome dataset Reactome Pathways
Set type: pathway
Association: protein-pathway associations from curated pathways
Measurement: association by literature curation

Genes (17):
ANAPC1, ANAPC10, ANAPC11, ANAPC2, ANAPC4, ANAPC5, ANAPC7, CDC14A, CDC16, CDC20, CDC23, CDC26, CDC27, FZR1, UBE2C, UBE2D1, UBE2E1

Gene set: Conversion from APC/C:Cdc20 to APC/C:Cdh1 in late anaphase
Link: http://www.reactome.org/PathwayBrowser/#/R-HSA-176407
